alar plate of evaginated telencephalic vesicle
Mus musculus, Enrichr library Allen Brain Atlas

Set type: genes expressed above or below the brain average in a brain structure
Resource: http://www.brain-map.org/

Up-regulated or higher (301):
Abi2, Abl2, Ablim3, Acap2, Actn1, Acvr1c, Acvr2b, Adcy5, Adora2a, Adrb1, Afap1l1, Alx3, Ambp, Ankra2, Apold1, Arf3, Arg2, Arhgap25, Arl15, Arpp19, Arpp21, Arx, Atoh8, B3galt2, B3gnt2,
Bcl11b, Bcr, Bmp1, Bmp3, C11ORF96, C16ORF91, C17ORF59, C8ORF46, Ca12, Cacnb1, Cadm2, Camk1g, Cav2, Ccdc86, Cckbr, Ccl5, Ccng2, Ccnt1, Cdc42ep3, Cdh12, Cdh9, Cdhr1, Cebpd, Cebpe, Celf5,
Cggbp1, Chmp1b, Chrd, Chrm1, Chrm4, Chrnd, CLEC18B, Cnot7, Coch, Cpa6, Cpne5, Creb3l4, Cry2, Csmd1, CXORF56, Cyld, Cyrib, Dact2, Dcbld2, Dcx, Dgkb, Dkkl1, Dlgap3, Dlx6, Dock4,
Dolpp1, Dpp4, Dpy19l1, Dr1, Drd1, Drd2, Dscaml1, Dtx4, Dusp14, Dusp3, Dusp6, Dyrk2, E2f3, Echdc2, Egln1, Egr1, Egr2, Egr3, Enc1, Eomes, Epha4, Exoc8, Extl1, Fam124a, Fam131a,
Fam171a1, Fam184a, Fat3, Fgf4, Fgfr1op2, Fhl2, Figla, Filip1, Filip1l, Fosb, Frzb, Gcnt1, Gcnt2, Gipc1, Gng4, Gpd2, Gpr161, Gpr6, Gpr83, Gpr88, Gprin3, Grin2a, Gsc2, Gsg1l, Hs3st2,
Ier5, Igfbp4, Il17ra, Ing2, Inhba, Iqgap2, Itgav, Itpa, Ivns1abp, Kank3, Kcna4, Kcnb1, Kcnb2, Kcnh7, Kcnip2, Kcnj2, Kcnj4, Kcnk2, Kcnq5, Kdm3a, KIAA1107, KIAA1211L, KIAA1462, Klf10, Klf9,
Klhdc1, Klhl2, Klk5, Klk9, Ksr1, Lct, Lgr6, Limch1, Lingo3, Lpl, Lrp4, Ltk, Map3k10, Mapk7, Mas1, Mboat2, Mef2c, Hgf, Mical1, Mmadhc, Mmp17, Mn1, Mras, Mtmr12, Myl4,
Nat14, Ncf2, Nectin3, Neurod6, Ngef, Nlk, Nmb, Arc, Nol4, Npas2, Nr4a1, Oip5, Osbpl8, Otop2, Otulinl, Oxsm, P4ha1, Padi3, Pak5, Pcdhb4, Pcdhgc5, Pclo, Pde10a, Pde1a, Pde7b,
Pde8b, Pdk1, Pdzrn3, Per1, Phactr1, Pitpnm2, Pknox2, Plcb1, Plekha2, Plk2, Ccn3, Plxna2, Plxnd1, Ppfibp1, Ppid, Ppp1ca, Prex1, Prickle1, Prkcb, Prpf39, Prr15l, R3hdm1, Rab44, Rarb, Rasa2,
Rasd2, Rasgrp2, Rbm7, Rcvrn, Rgs20, Rgs9, Ric8b, Rock2, Rps6ka5, Rragd, Rtn4rl2, Sall1, Satb2, Scube1, Sec14l1, Septin8, Serpina9, Sidt1, Sipa1l1, Slc12a1, Slc16a8, Slc2a12, Slc35a4, Slc60a1, Slc9a2,
Slc9a9, Smpd3, Smtnl1, Smyd5, Snai1, Sowaha, Sp3, Sp8, Speg, Spink8, Spry2, Srpx, Sstr4, Stard3, Stard8, Stk26, Strn, Syt16, Tbc1d30, Tbc1d8, Tbr1, Tfpi2, Thbs4, Thrb, Tiam2,
Tle4, Tlnrd1, Tmem121b, Tmem198, Tmem247, Tnfrsf8, Tnik, Tnnc1, Tomm70a, Top2b, Tspan5, Ttc9b, Ubtd2, Usp46, Vipr1, Vopp1, Wnt10a, Xkr7, Zbtb16, Zdhhc8, Zeb2, Zfp281, Zfp697, Zfp830, ZNF43,
Zswim6

Down-regulated or lower (300):
Nefh, Kank4, Nit2, Tm2d3, Msto1, Tfpi, Arrdc1, Ankrd34b, Tmem106c, Edil3, Amy2b, Prr5l, Ildr1, Ank1, Ctif, S100b, Bcap31, Sfn, Ddt, Optn, Fzd8, Tspan6, Cpt1a, Lhx1, Fads6,
Dpysl5, Ndrg2, Sparc, Etfa, Lpin1, Antkmt, Ubfd1, Ankrd24, Rec8, Esrrg, Slc38a4, Fstl1, P2rx5, Nxph4, F2r, Cast, Pip5kl1, Slc6a11, Bcat1, Clcn5, Mid1, Igdcc4, Clcn6, Glra4, Odf4,
Septin4, Calcb, Gpx3, Blmh, Cachd1, Mobp, Cryab, Ebf3, Prr18, Lrsam1, Auh, Prkra, Gatm, Cd81, Polr2m, Vegfb, Akap12, Coq7, Cd83, Btd, Col15a1, Eif5a2, Rnf13, Pnpla6, Cstb,
Col11a1, Crebl2, Tnrc6a, Rasgrp3, Arhgap36, Tsc22d4, Hmx1, Fa2h, Selenop, Ciao1, Slc36a4, Mafk, Rdx, Mastl, Pofut2, Efemp2, Yars1, Prrx2, Sncg, Crlf2, Clgn, Rps24, Abat, Pacs2, Ublcp1,
Mrap2, Slbp, Ache, Tpra1, KIAA0930, Ndrg1, Daam2, Atic, Zfhx4, Plcd4, Myc, Podxl2, Adipor2, Gabrq, P2rx6, Kndc1, Ptpn18, Mab21l1, Aqp4, Apeh, Dsg3, Glul, Slc8a3, Zdhhc20, Osbpl9,
Apln, Abhd10, Pcsk1n, Oprl1, Vat1l, Atp1a2, Slc38a1, Ttc39a, Gjd4, Rimkla, Hcrtr1, Hoxb8, Gpr137, Gjb6, Paip2b, Mog, Slc18a2, Mbp, Ttyh2, Pgm1, NAT6, Carmil3, Prdx1, Apc2, Cd99l2,
Klk6, Anxa5, Resp18, Slc39a14, Cacna2d2, Pdk3, Gtf2a1, Kif5a, Nrbp1, Asl, Minar1, Ca2, Ankrd55, Mgp, Adamts2, Ece2, Gbx2, Mast1, Pakap, Sema6d, Gkap1, Map4k2, Dtd1, Flt3, Cds2,
Samhd1, Panx2, Zfp423, Irx2, Abca2, Bend6, Stard9, Plcd1, Ptgds, Nod1, Kctd9, Dctd, Srprb, Igsf10, Acly, Rfk, Otp, Ldlr, Calcr, Rab3il1, FAM127A, Stx16, Echs1, Nr2f6, Hes7,
Lrrc49, Hmga1, Nrf1, Rit2, Insig1, Ddc, Itih3, Aldh1l1, Ret, Sgpp2, Ndufa6, Trabd, Slc2a5, Arl10, Acyp2, Endod1, Nsmaf, Eml2, Dennd1b, Pnpo, Slc4a9, Pmp22, S100a16, Agtr2, Atp5pf,
Syt2, Hcn2, Grb10, Ubr4, Nova1, Eif3f, Wscd1, Pigt, Sema4g, Aldoc, Kcng4, Unc5b, Ssr1, Zfp521, Snx22, Vsx2, Esyt1, Slc4a2, Ttbk2, Arhgef40, Calb2, Mag, Ndufs8, Slc6a9, Abcc2,
Usp8, Higd1a, Jkamp, Slc17a6, Tulp4, Plp1, Atp13a4, Wnt2b, Tjp3, Sc5d, Entrep1, Tppp3, A1bg, Maged2, Cct8, Kat2b, Gprc5b, Anln, Ltbp3, Vamp1, Slc29a1, Fnta, Traf5, Spag1, SERPINB1,
Hopx, M6pr, Bex3, Lhx5, Arl2, Gpr37, Glra1, Oprm1, Gltp, Lrig1, Batf, Mtss1, Mmel1, Slc1a6, Tcf7l2, Gpld1, Bcan, Zfhx3, Fnbp1, Tmem63a, Hjurp, Gjc3, Fgfr1, Orc3, Qdpr
